Gene list: Genital Herpes
Species: Homo sapiens
Database: Enrichr library DisGeNET
Set type: genes associated with a disease
Resource: https://www.disgenet.org

Genes (14):
- ACKR1 (atypical chemokine receptor 1 (Duffy blood group))
- APOE (apolipoprotein E)
- ERVW-4 (endogenous retrovirus group W member 4)
- IFI16 (interferon gamma inducible protein 16)
- IFNA13 (interferon alpha 13)
- IFNB1 (interferon beta 1)
- IFNL3 (interferon lambda 3)
- IFNL4 (interferon lambda 4 (gene/pseudogene))
- MYD88 (MYD88 innate immune signal transduction adaptor)
- PI3 (peptidase inhibitor 3)
- STAT4 (signal transducer and activator of transcription 4)
- TBX21 (T-box transcription factor 21)
- TLR2 (toll like receptor 2)
- TLR3 (toll like receptor 3)
